Set: 18606719-Table1
Species: Homo sapiens
Database: Harmonizome dataset GeneSigDB Published Gene Signatures
Study: PMID:18606719
Link: http://genesigdb.org/genesigdb/signaturedetail.jsp?signatureId=18606719-Table1
Set type: PubMedID
Association: gene-PubMedID associations by PubMedID of publication reporting gene signature
Measurement: association by data aggregation

Genes (16):
- CNP (2',3'-cyclic nucleotide 3' phosphodiesterase)
- DCAF16 (DDB1 and CUL4 associated factor 16)
- HNRNPDL (heterogeneous nuclear ribonucleoprotein D like)
- KMT5A (lysine methyltransferase 5A)
- MARCHF6 (membrane associated ring-CH-type finger 6)
- MYL6 (myosin light chain 6)
- NQO1 (NAD(P)H quinone dehydrogenase 1)
- PABPC4 (poly(A) binding protein cytoplasmic 4)
- PDCD4 (programmed cell death 4)
- POLR2L (RNA polymerase II, I and III subunit L)
- PSMB5 (proteasome 20S subunit beta 5)
- PSME2 (proteasome activator subunit 2)
- SEC23A (SEC23 homolog A, COPII component)
- SIAH2 (siah E3 ubiquitin protein ligase 2)
- SLC25A36 (solute carrier family 25 member 36)
- UBXN7 (UBX domain protein 7)
